RN7SL4P (Homo sapiens): relations recorded in curated interaction databases

RN7SL4P interacts with TRIM25 (BioGRID) [PMID 29117863].